# prostaglandin metabolic process

Organism: Canis lupus familiaris
Source: Gene Ontology annotations
Aspect: biological process
Evidence codes: IBA biological aspect of ancestor; IEA electronic annotation

The chemical reactions and pathways involving prostaglandins, any of a group of biologically active metabolites which contain a cyclopentane ring due to the formation of a bond between two carbons of a fatty acid. They have a wide range of biological activities.

Genes annotated directly (2):
- PTGR1 (prostaglandin reductase 1): involved in, IBA; IEA
- AKR1C3 (aldo-keto reductase family 1, member C3 (3-alpha hydroxysteroid dehydrogenase, type II)): involved in, IBA

Genes annotated directly: involved in, IEA (5):
PTGR2, CES2, HPGD, HPGDS, TNFRSF1A

Further genes annotated to more specific terms (11):
DAGLB, MIF, PLA2G10, PRXL2B, PTGDS, PTGES, PTGES2, PTGIS, PTGS1, PTGS2, TBXAS1

Identifier: GO:0006693
Synonyms: prostaglandin metabolism
Parent terms: is a prostanoid metabolic process
Child terms with annotated genes: prostaglandin biosynthetic process (11)
